# MAPK11 (mitogen-activated protein kinase 11)

Organism: Homo sapiens
Source: KEA3, NetworKIN library
Content: substrates predicted by NetworKIN

Predicted substrates (179):
EIF4G3, CBL, TAB2, RAF1, CHEK1, ERBB2, JUNB, SRF, TAOK2, MAPK7, TAB1, PLA2G4A, PIK3R1, GYS1, NUMBL, LYN, PLEC, RIPK2, CAMK2B, MAPK13, MAPKAPK5, HSF1, HDAC7, NCF1C, EIF2AK3,
DUSP1, IKBKG, MAP2K6, PTPRR, SH3RF3, ATF4, ATF2, MAP3K20, USF1, TSC1, MBP, LSP1, MBIP, OCLN, HDAC4, TICAM1, TAF12, PLD2, DUSP7, IRF3, ERN1, NKX2-1, L1CAM, MAPK9, TP53,
SQSTM1, SRC, ERC1, MBTPS1, ATF1, NCK1, CEBPB, RPS6KA4, MAP2K1, HBP1, NFATC3, GNG2, RAB5A, NCOR2, RELA, NEFH, SH3BP5, MAP3K12, YWHAZ, ELK4, BCR, IL1R1, PDX1, MAP2K7, JUN,
PAK2, DUSP14, TH, PPARGC1A, JAK1, BCL2, DDIT3, JUP, GLI2, AP2M1, FOS, HMOX1, SPAG9, HSPB1, PML, SLC2A4, TRAF7, MAP3K1, MSN, NEFL, ELK3, DUSP10, ATF7, YY1, MAP2K5,
MAPK8IP1, TJP1, TJP2, NFATC2, TAB3, CCND1, PPARG, TAOK1, TNFRSF1A, GYS2, EIF4A1, RALBP1, DUSP16, CTNNB1, UTF1, SP1, ESR2, ARHGEF7, TSC2, RPS6KA5, IKBKB, RPS6KA3, EEF2K, PLK1, CBLB,
SLU7, YEATS2, ALOX5, MKNK1, TRAF2, GTF2I, RPS6KA6, NCOR1, CCNB2, NEFM, NCF2, MYOD1, MAP3K5, DUSP9, VIM, AKT1, SMAD4, CTNNA1, SLC9A1, KRT8, NCOA2, CTNND1, LCK, BMPR2, MYC,
CDC25B, DUSP6, ELK1, HSPA4, MTOR, MAPK8IP2, CARD9, PRDM2, MEF2C, MAPK8, IRAK1, PGR, SNTA1, MYF6, ETV4, ZBTB17, MAPK12, CCNB1, JAK3, NCOA3, MAPK10, EXOC8, EIF4EBP1, ESR1, YES1,
NEO1, YWHAB, XIAP, MAPKAPK2
